Organism: Rattus norvegicus
Source: Alliance of Genome Resources disease annotations
Evidence codes: IEA electronic annotation

Associated genes (1):
- Sost (sclerostin): implicated via orthology, IEA based on SOST (Hsa)

Further genes annotated to more specific terms (1):
- Lrp4 (LDL receptor related protein 4)

Disease: sclerosteosis
A hyperostosis characterized by excessive bone formation most prominent in the skull, mandible, clavicle, ribs and diaphyses of long bones; bone formation occurs throughout life.
Identifier: DOID:0060251
Synonyms: Cortical hyperostosis with syndactyly; SOST
Parent terms: is a syndactyly; is a hyperostosis
Child terms with annotated genes: sclerosteosis 1 (1); sclerosteosis 2 (1)
